# TBX10 (T-box transcription factor 10)

Organism: Homo sapiens
Source: ChEA3 tissue library, ovary
Content: genes co-expressed with the factor in samples of this tissue

Co-expressed genes (300):
DLX2 CTC-338M12.13 RP11-206L10.17 TBX2 DLX1 BAGE5 NAP1L3 SIX1 ARF4P4 RP11-746M1.2 ARMC9 CH17-248H7.2 PWWP2AP1 RP11-666A1.4 ID3 TBX1 TWIST1 RP11-1252D15.1 DPPA3P3 TEX15 PAX9 MAB21L2 RNASEH1P1 ZDHHC16 MED15P4
PGPEP1L DYNLL1P2 HNRNPA1P10 RP11-578F21.10 CALML6 UBE2Q2P11 MSX2P1 SYPL2 C1QTNF8 OR2P1P TMED1 RP11-326I11.1 AC018696.1 OR2A15P CCR8 PAX7 RP11-756P10.1 RP11-380I10.3 CD8A RP11-407P15.2 ARPC4-TTLL3 EBF1 SLC6A7 TGM6 RP11-144C15.2
HGF CTD-2545M3.6 LTK IGHVII-62-1 AIM2 RP11-599B13.9 SLED1 RBM17P4 TRIM11 TRGV1 SOCS2 SEPTIN14P8 LCE2D SGCZ CYCSP23 RP11-536C10.9 FERMT2 TRUB2 IGHV4OR15-8 AC009477.7 OR7E47P EVA1B SHC1 TNS1 UBTF
CYCSP26 AC136616.1 CXADRP3 MYH6 CRACR2B MREGP1 TTLL3 RP11-589M4.4 AC007908.1 RIPPLY2 RP4-551E13.2 OR1X1P LONRF2P2 CTA-714B7.4 RP11-490D19.8 NF1P8 RP11-157L3.11 WHRN STARD4 ABHD17AP3 RP11-746P2.5 RDH10 AC104451.2 WDR55 NR2F1
SLC6A21P RP5-1057J7.1 ELFN1 HNRNPA1P31 SYNM H3C4 RPS26P34 CBARP MAP3K14 RP11-812E19.9 BRD2 EPOP ERICH1 NPAP1P4 RFTN2 SOX8 RP11-326C3.16 EMP1 ARL4AP2 ARMCX2 RP11-777B9.4 RPS26P4 TMEM41B CDH20 RP11-632K20.8
ACTG1P20 EFR3B ZBTB5 IGHV3OR16-8 RP11-157L3.10 IGLV3-13 PRSS51 FCRL3 PLPP7 MRPS36P2 RP11-1042B17.2 LENG8 CDK2AP2P3 LRFN1 GTPBP3 SATB1 GRAMD4P6 RPL7L1P7 TDH RP11-669B18.1 NUDT8 HES6 DIRAS1 TIMP1 PFN1P4
METAP1D RP11-17M15.2 RPL12P42 RP11-613F22.7 RP11-485O14.1 RP11-356O22.4 RP11-348H3.4 MED9 CD19 CHRDL2 MEIOB KRT18P59 RTN4 ATP8B2 CDC50B ANXA2R FBP2 RP11-91K8.2 ZDHHC20P1 SMCO3 ITPKA CH17-232I21.1 RP13-766D20.1 PWP2 RP11-927P21.4
RPL13AP3 RP11-263C16.2 AC008759.1 RD3 OR5BD1P HMOX1 IGF2BP1 CPT1C FAM156A GATA2 XXBAC-BPGBPG34I8.1 SLC6A10P CBX6 CIMAP1D ACTN4 KCNQ2 TRBV26OR9-2 TNFRSF1B NID1 SLC5A10 TBCD CTD-2160D9.1 AC006026.9 RP11-12A20.12 HNRNPABP1
RPL23AP84 CLC AC055876.1 FZD8 MRTFA NES ERVW-2 AP001331.1 FGD1 MS4A1 LHX8 DDX39B ZNRF2P1 PNKP CTD-2126E3.5 XXBAC-BPG111L9.8 DUX4L37 ABO TNK2 ANO3 RP11-671M22.4 LTBP4 VPS37B KYNUP2 SCML2
ACAP3 TTC39B ZNF461 RPL18AP2 MTCO1P9 DOT1L STK40 DEPDC5 NCAM2 KB-1582A10.1 C2orf81 ABCA7 NAALAD2 KB-1125A3.10 RP3-393P12.1 RBPMS2 BAHCC1 COL5A2 PBX3 HMCN2 AC034198.7 GRK6P1 OR4A3P UQCRFS1P3 RP11-405L18.4
IGLV10-54 AC063976.1 RP11-435I10.5 OTOS EFCC1 HMG20B RP11-579O24.1 RP11-846F4.11 EME2 ISL2 ATP1B2 RP11-340E6.1 RP11-98L5.5 CCDC8 DES PPP1R9B TP53I3 DPYSL4 NUTF2P6 GJA1 C6orf136 AANAT TERF1P2 CEMIP2 MIDN
SPATA6 SNX18P14 MTND4P24 JAM3 RP5-837O21.2 BRF1 FBXO11 RP11-274E7.2 CCNL2 RP11-294C11.2 RP11-1134I14.4 AL049829.1 MAN2C1 HTR1F PFN4 PPM1F AC107081.1 CDK5 PDIA3P2 PSEN2 CNR1 PCDHB14 ROBO1 TMEM145 AC010525.5
